Organism: Drosophila melanogaster
Source: FlyBase gene groups

Members (5):
bin3, Hexim, Larp7, snRNA:7SKa, snRNA:7SKb

Gene group: 7sk small nuclear ribonucleoprotein (7SKRNP)
Identifier: FBgg0001641
Parent terms: subgroup of Transcription elongation factor complexes (TEFC); subgroup of Small nuclear ribonucleoprotein particles (SNURPS)
